glycosyltransferase activity
Candida dubliniensis CD36, Gene Ontology annotations

Catalysis of the transfer of a glycosyl group from one compound (donor) to another (acceptor).

Identifier: GO:0016757
Synonyms: transferase activity, transferring glycosyl groups; transglycosidase activity; transglycosylase activity
Parent terms: is a transferase activity
Child terms with annotated genes: UDP-glycosyltransferase activity (5); hexosyltransferase activity (33); pentosyltransferase activity (6)
Aspect: molecular function
Evidence codes: IEA electronic annotation

Genes annotated directly: enables, IEA (26):
ALG1 ALG11 ALG2 ALG9 CD36_01260 CD36_54640 ECM39 GLG2 HSX11 MNN1 MNN10 MNN11 MNN12 MNN13 MNN14 MNN15 MNN2 MNN21 MNN22 MNN23 MNN24 MNN26 MNT4 SMP3 SPT14
TRP4

Further genes annotated to more specific terms (38):
ALG8, ANP1, APT1, BMT1, BMT3, BMT4, BMT5, BMT6, BMT7, BMT8, BMT9, CD36_00760, CD36_04030, CD36_07360, CD36_41990, CD36_64690, CHS8, GPH1, GPI1, GSL1, GSL2, HIS7, HPT1, MEU1, MNN9,
MNT1, MNT2, MNT3, OCH1, PMT1, PMT2, PMT4, PMT5, PMT6, RHD1, RIT1, STT3, UGT51C1
